# GERD

Organism: Homo sapiens
Source: Enrichr library PheWeb 2019
Set type: genes mapped to variants associated with a trait
Resource: http://pheweb.sph.umich.edu/

Genes (23):
AKR1E2, ARHGEF26, BLNK, DNTT, DTHD1, EPDR1, FAM169BP, FAXC, FCER2, GPR141, GPR37, HLA-DRB1, MRPL39, NAV2, NEFM, NTF3, NWD2, PITX2, PKN2, PLPPR4, PPP1R2, PROKR2, TERF2IP
